HAND2 (heart and neural crest derivatives expressed 2)
Homo sapiens, ChEA3 tissue library, all tissues

Content: genes co-expressed with the factor in samples of this tissue

Co-expressed genes (300):
TLX2, PHOX2A, SLC6A2, PHOX2B, DOK4, RGS5, RET, DBH, MYCN, FAM222A, KIF26A, MYL7, CHRNA3, POPDC2, RP11-415I12.2, MYH6, MARCHF11, HSPB7, MYL4, PLN, TBX2, FAM163A, UNC5B, MAB21L2, SHD,
HAND1, KIF26B, NKX2-5, ALK, TWIST1, ANTXR1, EML5, MYBPC3, UNC5C, MYOCD, SMYD1, SLIT3, NBAS, GFRA2, TBX20, MYL3, NEBL, FHOD3, PKP2, UNC45B, PLEKHA6, DDX1, CSRP3, POPDC1, PALM2AKAP2,
LRATD1, SYNPO2L, TNNT2, LDB3, MYOM1, LRRC10, SCN5A, MYOZ2, PPP1R12B, ADCY5, TECRL, SORBS2, SPHKAP, RYR2, LAMA2, MYH7, PRPH, CYP26B1, CEP44, MYZAP, HRC, ARHGAP36, GATA4, TNNI3, ALPK2,
PGM5, CYGB, HOXD9, ANKRD1, CACNA1C, TNNC1, MYL9, SLC27A6, FABP3, HCN4, TMOD1, PLXNA4, TNNI3K, TBX5, MMP15, AC009336.19, DQX1, XIRP1, CHRM2, ADAMTS9, ADCY6, ACTN2, GJA3, CTNNA3, SPEG,
FHL2, CASQ2, CNN1, ATP2A2, JPH2, PDLIM5, TSPAN9, PCOLCE, PRSS12, DCHS1, RBM24, PRSS44P, SMPX, PRRT4, LRRN4, CRABP2, SMAD6, PRSS42P, SLC18A3, SNTA1, CYB561, RNF150, ADPRHL1, NPPA, TPM1,
ISLR, SVIL, KANK2, MXRA7, TMPRSS15, WDR74, KLHL13, NPY6RP, CORIN, STRA6, MAB21L1, SLC41A1, SLC10A4, PRICKLE1, SLC4A3, CRIP2, ADAM22, SLC8A1, KCNH2, INSM2, ADGRA2, STYXL2, PRCD, FSCN1, CKMT2,
CHAT, HSPB3, B4GALNT3, RGS4, ALPK3, SLC25A4, KIF21A, CORO6, LBH, CGNL1, HOXD8, CHRNB2, LIMS2, GATA2, MYO18B, GATA6, MYLK3, TTN, ZNF704, TENM4, FILIP1, CLEC3B, AC013461.1, RCOR2, RHOQ,
BMP5, PTP4A3, IGSF9B, IGFBPL1, CERK, LMOD1, HHATL, DGKI, EMILIN1, LAMB2, FAM167A, PANK3, AL589743.1, MYOM2, LAMB1, ABLIM1, CBX2, PDZRN3, CCDC141, TBX18, C7, HOXD13, ITGB1BP2, PRSS35, PALLD,
RNF207, ATOH8, MFN2, PRSS45P, XKR7, IGSF3, MLIP, LMOD2, SERTM2, SCARF2, DKK2, NID2, VIP, SORCS1, COL21A1, TEAD1, NSG2, FXYD1, NEURL1B, SYNM, ARHGEF25, PRELP, ARHGEF17, CDH24, NAV2,
CNTFR, PTH1R, FMOD, CMYA5, MYH7B, FZD1, SIPA1L2, OBSL1, DDR2, NFE2L1, EMC10, MEF2A, DCAF7, MATN2, DES, AMOTL1, PDE3A, XPO4, TNS1, KIF13A, PLEKHA7, PTPN21, HOXD10, TOM1L2, NYNRIN,
EXOC7, COL3A1, RTL1, DPY19L2P1, LTBP1, NPPB, ESRRG, HMX1, ADAMTS2, NMRK2, DBN1, OBSCN, TNNI1, SORBS1, TBX3, SAMD11, ZNF664, ALYREF, SH3PXD2A, NEXN, ADGRL2, ATP2B4, C1QTNF1, TSPAN18, SH3RF2,
ZNF853, ZCCHC24, CRYBG3, CLSTN2, TBC1D16, ADAMTS7, RBM20, MB, TLN2, SRL, PDGFRA, TUB, RRAD, GRK3, HOXD4, THSD7B, ACO2, NFATC4, LAMC1, NTRK1, RPS6KA2, TOMM20, CSDC2, PDE4DIP, THSD4
